LRRC58 (Homo sapiens): relations recorded in curated interaction databases

LRRC58 interacts with AR (BioGRID) [PMID 32814769]; ATG14 (IntAct/BioGRID) [PMID 28514442, 33961781]; CDO1 (IntAct/BioGRID) [PMID 28514442, 33961781]; CUL5 (IntAct/BioGRID) [PMID 28514442, 31253590, 33961781]; ELOB (BioGRID) [PMID 31253590]; SKP2 (IntAct/BioGRID) [PMID 28514442]; UNK (BioGRID) [PMID 25737280]; XPO1 (BioGRID) [PMID 26673895].